Gene list: betacatenintcell
Species: Homo sapiens
Database: Harmonizome dataset GeneRIF Biological Term Annotations
Set type: biological term
Association: gene-biological term associations from literature-supported statements describing functions of genes
Measurement: association by literature curation

Genes (16):
- AKT1 (AKT serine/threonine kinase 1)
- AXIN2 (axin 2)
- CTNNB1 (catenin beta 1)
- E2F1 (E2F transcription factor 1)
- GSK3B (glycogen synthase kinase 3 beta)
- PIK3CG (phosphatidylinositol-4,5-bisphosphate 3-kinase catalytic subunit gamma)
- PKD1 (polycystin 1, transient receptor potential channel interacting)
- SMC3 (structural maintenance of chromosomes 3)
- SNAI1 (snail family transcriptional repressor 1)
- SNAI2 (snail family transcriptional repressor 2)
- TCF7L2 (transcription factor 7 like 2)
- TGFB3 (transforming growth factor beta 3)
- TOP2A (DNA topoisomerase II alpha)
- VEGFA (vascular endothelial growth factor A)
- VWCE (von Willebrand factor C and EGF domains)
- WNT1 (Wnt family member 1)
